GO term: regulation of phosphatidic acid biosynthetic process
Species: Rattus norvegicus
Database: Gene Ontology annotations
Description: Any process that modulates the frequency, rate or extent of phosphatidic acid biosynthetic process.
Identifier: GO:1905693
Synonyms: regulation of phosphatidic acid anabolism; regulation of phosphatidic acid biosynthesis; regulation of phosphatidic acid formation; regulation of phosphatidic acid synthesis
Parent terms: is a regulation of phospholipid biosynthetic process
Regulates: regulates phosphatidic acid biosynthetic process
Child terms with annotated genes: negative regulation of phosphatidic acid biosynthetic process (1); positive regulation of phosphatidic acid biosynthetic process (1)
Aspect: biological process
Evidence codes: ISO sequence orthology

Genes annotated directly (1):
- Bscl2 (BSCL2 lipid droplet biogenesis associated, seipin): involved in, ISO

Further genes annotated to more specific terms (2):
- Lpin1 (lipin 1)
- Nr1h4 (nuclear receptor subfamily 1, group H, member 4)
